# helper T cell diapedesis

Organism: Mus musculus
Source: Gene Ontology annotations
Aspect: biological process
Evidence codes: IEA electronic annotation; IGI genetic interaction

The passage of a helper T cell between the tight junctions of endothelial cells lining blood vessels, typically the fourth and final step of cellular extravasation.

Genes annotated directly (2):
- Crk (Crk proto-oncogene, adaptor protein): acts upstream of or within, IGI with Crkl PMID:25621495 | involved in, IEA
- Crkl (Crk like proto-oncogene, adaptor protein): acts upstream of or within, IGI with Crk PMID:25621495 | involved in, IEA

Further genes annotated to more specific terms (1):
Ccl5

Identifier: GO:0035685
Synonyms: helper T-cell diapedesis; T-helper cell diapedesis
Parent terms: is a diapedesis; is a T cell migration; part of helper T cell extravasation
Child terms with annotated genes: T-helper 1 cell diapedesis (1)
